Ephedra major: curated Gene Ontology annotations
Source: UniProt-GOA
Evidence codes: ISS sequence or structural similarity

mitochondrial inner membrane (cellular component, GO:0005743)
- COX1 (Cytochrome c oxidase subunit 1): located in, ISS

cytochrome-c oxidase activity (molecular function, GO:0004129)
- COX1: enables, ISS
